Compounds and their targets, DGIdb
Organism: Homo sapiens

PAZ-320: MGAM (TTD)
Rh-alphaglucosidase: MGAM (TTD)
GLYCOVIR: MGAM (TTD)
SALACINOL: MGAM (TTD); GAA (TTD)
MALTOSE: MGAM (TTD); GLA (TTD)
MIGLITOL: MGAM (inhibitor; ChEMBL, GuideToPharmacology, TEND, TTD, TdgClinicalTrial); GAA (inhibitor; ChEMBL, DTC, GuideToPharmacology)
N-containing heterocyclic derivative 1: MGAT2 (TTD)
Pyrimidine-4(3H)-one derivative 1: MGAT2 (TTD)
Dihydropyrimidinone derivative 3: MGAT2 (TTD)
Bicyclic pyrimidine derivative 1: MGAT2 (TTD)
Dihydropyrimidinone derivative 4: MGAT2 (TTD)
Phenylmethanesulfonamide derivative 1: MGAT2 (TTD)
1,4-BIS(MALIMIDO)XYLENE: MGLL (DTC)
OCTHILINONE: MGLL (DTC)
Azetidine-benzoxazin-3(4H)-one derivative 1: MGLL (TTD)
Azetidinyl-piperazine derivative 3: MGLL (TTD)
PMID29053063-Compound-4: MGLL (TTD)
PMID29053063-Compound-5: MGLL (TTD)
PMID29053063-Compound-7c: MGLL (TTD)
Azetidinyl-piperidine derivative 1: MGLL (TTD)
Carbamate derivative 12: MGLL (TTD)
Carbamate derivative 13: MGLL (TTD)
Carbamate derivative 14: MGLL (TTD)
Carbamate derivative 15: MGLL (TTD)
Piperazine carbamic compound 3: MGLL (TTD)
PMID29053063-Compound-7a: MGLL (TTD)
Azetidinyl-piperazine derivative 2: MGLL (TTD)
PMID29053063-Compound-17: MGLL (TTD)
PMID29053063-Compound-7d: MGLL (TTD)
PMID29053063-Compound-7f: MGLL (TTD)
Azetidine-benzoxazin-3(4H)-one derivative 2: MGLL (TTD)
Azetidine-benzoxazin-3(4H)-one derivative 3: MGLL (TTD)
Azetidinyl-piperazine derivative 1: MGLL (TTD)
Azetidinyl-piperidine derivative 2: MGLL (TTD)
Azetidinyl-piperidine derivative 3: MGLL (TTD)
Carbamate derivative 11: MGLL (TTD)
PMID29053063-Compound-7b: MGLL (TTD)
PMID29053063-Compound-7e: MGLL (TTD)
Pyrazole derivative 85: MGLL (TTD)
ELCUBRAGISTAT: MGLL (inhibitor; ChEMBL)
